Set: Radiation induced cancer
Species: Homo sapiens
Database: Enrichr library Rare Diseases AutoRIF Gene Lists
Set type: genes associated with a disease
Resource: https://amp.pharm.mssm.edu/geneshot/

Genes (103):
AKT1, APC, ARC, ATG5, ATM, ATR, BAD, BAX, BCL2, BCR, BECN1, BIRC5, BRAF, BRCA1, BRCA2, CA2, CASP3, CASP8, CCK, CCL2, CCNB1, CD24, CD274, CD34, CD4,
CD44, CDK4, CDKN1A, CDKN2A, CHEK1, CHEK2, CPD, CTNNB1, CXCR4, CYP19A1, DDB2, E2F1, EGF, EGFR, ERBB2, FANCD2, FAS, FOXO3, FOXP3, GAL, GAN, GSC, H2AX, HEBP1, HGF,
HIF1A, HMGB1, HMOX1, HP, IL10, IL6, KEAP1, KIT, KRAS, KY, LGR5, MDM2, MGMT, MMP2, MMP9, MSC, MTOR, MYC, NANOG, NFE2L2, NODAL, NOTCH1, NPS, PARP1, PCNA,
PDCD1, POLE, PRKDC, PTEN, PTGS2, RAD50, RAD51, REN, RHO, SIRT1, SMAD2, SMAD3, SOD2, SOX2, SRC, STAT3, TAT, TG, TGFB1, TLR4, TNF, TP53, TP53BP1, WEE1, XIAP,
XPA, XPC, XRCC1
